GALNT4 (Homo sapiens): relations recorded in MSigDB transcription factor motif sets

GALNT4 has its expression controlled by CUX1; MAX; MAZ; MYC; PAX2; SPI1.